thieno(2,3-c)isoquinolin-5-one
Homo sapiens, Harmonizome dataset CTD Gene-Chemical Interactions

Link: http://ctdbase.org/detail.go?type=chem&acc=C475227
Set type: chemical
Association: gene-chemical associations by manual literature curation
Measurement: association by literature curation

Genes (8):
CD83, CD86, IL10, IL12B, IL13, IL4, IL5, PARP1
